# Abnormal Digestive System Development MP:0003119

Organism: Mus musculus
Source: Enrichr library MGI Mammalian Phenotype Level 4 2024
Set type: genes associated with a phenotype
Resource: http://www.informatics.jax.org/

Genes (20):
- Cdkn1c (cyclin dependent kinase inhibitor 1C)
- Crb2 (crumbs family member 2)
- Cyp26a1 (cytochrome P450, family 26, subfamily a, polypeptide 1)
- Ehf (ets homologous factor)
- Fam20b (FAM20B, glycosaminoglycan xylosylkinase)
- Foxp4 (forkhead box P4)
- Mapk7 (mitogen-activated protein kinase 7)
- Mcm4 (minichromosome maintenance complex component 4)
- Nckap1 (NCK-associated protein 1)
- Nodal (nodal growth differentiation factor)
- Ovol2 (ovo like zinc finger 2)
- Pitx2 (paired-like homeodomain transcription factor 2)
- Rapgef2 (Rap guanine nucleotide exchange factor (GEF) 2)
- Rspo2 (R-spondin 2)
- Sinhcaf (SIN3-HDAC complex associated factor)
- Smad5 (SMAD family member 5)
- Tbx6 (T-box 6)
- Trim28 (tripartite motif-containing 28)
- Vangl2 (VANGL planar cell polarity 2)
- Wnt5a (WNT family member 5A)
